Organism: Homo sapiens
Source: Gene Ontology annotations
Aspect: biological process
Evidence codes: IDA direct assay; IEA electronic annotation; IMP mutant phenotype; ISS sequence or structural similarity

Genes annotated directly (6):
- KDR (kinase insert domain receptor): involved in, IMP PMID:15215251; IMP (part of positive regulation of cell migration involved in sprouting angiogenesis; occurs in endothelial cell of umbilical vein) PMID:24205206
- CLEC14A (C-type lectin domain containing 14A): involved in, IMP PMID:27991863; IEA
- PDCD6 (programmed cell death 6): involved in, IDA PMID:21893193
- SLC31A1 (solute carrier family 31 member 1): involved in, IMP PMID:35027734
- DAB2IP (DAB2 interacting protein): involved in, ISS; IEA
- VEGFA: involved in, IMP (part of positive regulation of blood vessel endothelial cell migration; part of branching involved in blood vessel morphogenesis; part of vascular wound healing; occurs in endothelial cell of umbilical vein; occurs in umbilical vein endothelium) PMID:23688497

GO term: vascular endothelial growth factor receptor-2 signaling pathway
The series of molecular signals initiated by a ligand binding to a vascular endothelial growth factor receptor-2 (VEGFR-2) on the surface of a target cell, and ending with the regulation of a downstream cellular process, e.g. transcription.
Identifier: GO:0036324
Synonyms: FLK-1 signaling pathway; KDR signaling pathway; VEGFR-2 signaling pathway; VEGFR2 signaling pathway
Parent terms: is a vascular endothelial growth factor receptor signaling pathway
